microRNA: mmu-miR-1970
Species: Mus musculus
Database: DIANA-TarBase v9

Targets supported by HITS-CLIP (1):
- Zfp280b (zinc finger protein 280B)
